GO term: misfolded RNA binding
Species: Xenopus laevis
Database: Gene Ontology annotations
Description: Binding to an RNA molecule that has assumed an incorrect conformation.
Identifier: GO:0034336
Parent terms: is a RNA binding
Aspect: molecular function
Evidence codes: IDA direct assay

Genes annotated directly (1):
- ro60.L (Ro60, Y RNA binding protein L homeolog): enables, IDA PMID:14680639
